Organism: Mus musculus
Source: Enrichr library MGI Mammalian Phenotype 2017
Set type: genes associated with a phenotype

Genes (11):
- Arl6 (ADP-ribosylation factor-like 6)
- Bbs7 (Bardet-Biedl syndrome 7)
- C11ORF63
- Ccp110 (centriolar coiled coil protein 110)
- Cetn2 (centrin 2)
- Col18a1 (collagen, type XVIII, alpha 1)
- Dnaaf2 (dynein, axonemal assembly factor 2)
- Pdcd6ip (programmed cell death 6 interacting protein)
- Rfx4 (regulatory factor X, 4 (influences HLA class II expression))
- Tmem67 (transmembrane protein 67)
- Ulk4 (unc-51-like kinase 4)

Set: MP:0011056 abnormal brain ependyma motile cilium morphology
